# regulation of T cell tolerance induction

Organism: Homo sapiens
Source: Harmonizome dataset GO Biological Process Annotations 2023
Set type: biological process
Association: gene-biological process associations from curated gene annotations
Measurement: association by literature curation

Any process that modulates the frequency, rate, or extent of T cell tolerance induction. (Gene Ontology, GO_0002664)

Genes (7):
CLC, FOXP3, HLA-B, HLA-G, IL2RA, LILRB2, TGFBR2

Link: http://amigo.geneontology.org/amigo/term/GO_0002664
